Organism: Mus musculus
Source: TransmiR v3, ChIP-seq

Level 1: binding at a predicted promoter (5):
- mmu-mir-101c
- mmu-mir-3073b
- mmu-mir-5112
- mmu-mir-6236
- mmu-mir-688

Level 2: binding at a promoter supported by high-throughput data (1):
mmu-mir-147

Transcription factor: Jmjd6 (jumonji domain containing 6)
